Organism: Mus musculus
Source: miEAA, miRBase Seed family mature

microRNAs (3):
mmu-miR-8104 mmu-miR-6960-5p mmu-miR-7093-5p

microRNA set: AGGAUGA
